# Tonsil-L2-csMBC

Organism: Homo sapiens
Source: Enrichr library Azimuth 2023
Set type: marker genes of a cell type
Resource: https://azimuth.hubmapconsortium.org/

Genes (9):
- PATJ (PATJ crumbs cell polarity complex component)
- DRAM2 (DNA damage regulated autophagy modulator 2)
- NOTCH2 (notch receptor 2)
- TXNIP (thioredoxin interacting protein)
- SLC22A15 (solute carrier family 22 member 15)
- ST6GALNAC3 (ST6 N-acetylgalactosaminide alpha-2,6-sialyltransferase 3)
- PDE4B (phosphodiesterase 4B)
- LINC01781 (long independently transcribed non-coding RNA 1781)
- SMAP2 (small ArfGAP2)
